# VARDENAFIL

Organism: Homo sapiens
Source: Probes & Drugs

Targets (33):
- PDE4C (phosphodiesterase 4C): biochemical pActivity 5.38
- PDE1B (phosphodiesterase 1B): biochemical pActivity 6.58
- PDE9A (phosphodiesterase 9A): biochemical pActivity 6.26
- PDE6G (phosphodiesterase 6G): biochemical pActivity 7.96
- PDE6C (phosphodiesterase 6C): biochemical pActivity 7.96
- SLC6A3 (solute carrier family 6 member 3): biochemical pActivity 4.63
- PDE1C (phosphodiesterase 1C): biochemical pActivity 6.58
- PDE8A (phosphodiesterase 8A): biochemical pActivity 4.24
- PDE7A (phosphodiesterase 7A): biochemical pActivity 5.72
- PDE6A (phosphodiesterase 6A): biochemical pActivity 7.96
- CHRM2 (cholinergic receptor muscarinic 2): biochemical pActivity 4.72
- CACNA1C (calcium voltage-gated channel subunit alpha1 C): cellular pActivity 4.8
- PDE11A (phosphodiesterase 11A): biochemical pActivity 6.76
- ADORA1 (adenosine A1 receptor): biochemical pActivity 6.0
- PDE4D (phosphodiesterase 4D): biochemical pActivity 5.38
- PDE5A (phosphodiesterase 5A): inhibitor; biochemical pActivity 9.7; cellular pActivity 10.54; drug target
- ADRA1A (adrenoceptor alpha 1A): cellular pActivity 4.57
- PDE3A (phosphodiesterase 3A): biochemical pActivity 4.69
- PDE10A (phosphodiesterase 10A): biochemical pActivity 6.08
- PDE1A (phosphodiesterase 1A): biochemical pActivity 6.58
- PDE2A (phosphodiesterase 2A): biochemical pActivity 5.51
- KCNH2 (potassium voltage-gated channel subfamily H member 2): biochemical pActivity 4.5; cellular pActivity 4.1
- PDE4B (phosphodiesterase 4B): biochemical pActivity 5.38
- PDE6H (phosphodiesterase 6H): biochemical pActivity 7.96
- PDE7B (phosphodiesterase 7B): biochemical pActivity 5.72
- PDE3B (phosphodiesterase 3B): biochemical pActivity 5.96
- PDE6B (phosphodiesterase 6B): biochemical pActivity 7.96
- ADORA3 (adenosine A3 receptor): biochemical pActivity 4.9
- GPCPD1 (glycerophosphocholine phosphodiesterase 1): biochemical pActivity 8.53
- KCND3 (potassium voltage-gated channel subfamily D member 3): cellular pActivity 4.1
- PDE6D (phosphodiesterase 6D): biochemical pActivity 7.96
- MAOA (monoamine oxidase A): biochemical pActivity 4.52
- PDE4A (phosphodiesterase 4A): biochemical pActivity 5.38
